Organism: Homo sapiens
Source: DisGeNET, all sources
Class: Disease or Syndrome

Score 0.3 or more (1):
MAGT1

Score below 0.1, mostly text-mined (10):
CXCR5 MS4A1 CD22 CD27 CD38 MME CXCR4 KLRK1 KRT20 KLRC4-KLRK1

Disease: X-linked immunodeficiency with magnesium defect, Epstein-Barr virus infection and neoplasia
UMLS: C3275445
